Phenotype: long mitotic spindle during anaphase A
Species: Schizosaccharomyces pombe
Database: PomBase single-locus phenotype annotations
Description: A spindle phenotype in which the mitotic spindle is longer than normal during anaphase A.
Identifier: FYPO:0006190
Synonyms: elongated mitotic spindle during anaphase A; increased mitotic spindle length during anaphase A; long bipolar mitotic spindle during anaphase A; long mitotic spindle during anaphase A during vegetative growth; long mitotic spindles during anaphase A; long spindle during anaphase A of mitosis
Parent terms: is a long mitotic spindle during anaphase

Genes whose perturbation gives this phenotype (3):
- klp5 (kinesin-8 family plus-end directed microtubule motor Klp5): klp5delta (deletion, microscopy) PMID:12426374
- mis6 (centromere connector protein mis6): mis6-302 (amino_acid_mutation, Not assayed or wild type, microscopy) PMID:10398680
- mis12 (MIS12/MIND complex Mis12): mis12-537 (amino_acid_mutation, Not assayed or wild type, microscopy) PMID:10398680
